# Bisphosphonate-associated osteonecrosis

Organism: Homo sapiens
Source: DisGeNET, all sources
Class: Disease or Syndrome

Score below 0.1, mostly text-mined (6):
- F3 (coagulation factor III, tissue factor)
- MSX1 (msh homeobox 1)
- RAF1 (Raf-1 proto-oncogene, serine/threonine kinase)
- RNASE3 (ribonuclease A family member 3)
- STC1 (stanniocalcin 1)
- TNF (tumor necrosis factor)

UMLS: C2986536
